Organism: Rattus norvegicus
Source: Rat Genome Database disease ontology annotations
Evidence codes: ISO sequence orthology; ISS sequence or structural similarity

Genes annotated directly (5):
- Bmpr1a (bone morphogenetic protein receptor type 1A): ISS from MouseDO
- Cdk8 (cyclin-dependent kinase 8): ISO from ClinVar PMID:25741868
- Chd7 (chromodomain helicase DNA binding protein 7): ISO from ClinVar
- Fbxw4 (F-box and WD repeat domain containing 4): ISO from ClinVar PMID:25741868
- Nono (non-POU domain containing, octamer-binding): ISO from ClinVar PMID:25741868

Disease: Ebstein anomaly
A tricuspid valve disease that is a congenital heart defect in which the septal leaflet of the tricuspid valve is displaced towards the apex of the right ventricle of the heart.
Identifier: DOID:14289
Synonyms: Ebstein's Anomaly; Ebstein's anomaly of common atrioventricular valve; Ebstein's anomaly of right atrioventricular valve; Ebstein's anomaly of tricuspid valve; Ebstein's Malformation; Ebstein Malformation
Parent terms: is a tricuspid valve disease; is a congenital heart disease
